Organism: Drosophila melanogaster
Source: Alliance of Genome Resources disease annotations
Evidence codes: IEA electronic annotation

Associated genes (1):
- Uba5 (Ubiquitin-like activating enzyme 5): implicated, CEA (TI{CRIMIC.TG4.2}Uba5<CR00497-TG4.2>) PMID:38079206; CEA (TI{CRIMIC.TG4.2}Uba5<CR00497-TG4.2>|PBac{UAS-hUBA5.G168E}uns) PMID:38079206; CEA (TI{CRIMIC.TG4.2}Uba5<CR00497-TG4.2>|PBac{UAS-hUBA5.C250A}uns) PMID:38079206; 9 more | implicated via orthology, IEA based on UBA5 (Hsa)

Disease: developmental and epileptic encephalopathy 44
A developmental and epileptic encephalopathy characterized by onset in the first year of life of refractory infantile spasms or myoclonus with developmental stagnation and severe neurologic impairment after seizure onset that has material basis in homozygous or compound heterozygous mutation in the UBA5 gene on chromosome 3q22.
Identifier: DOID:0080424
Synonyms: DEE44; early infantile epileptic encephalopathy 44; EIEE44
Parent terms: is a early infantile epileptic encephalopathy; is a autosomal recessive disease; is a developmental and epileptic encephalopathy
